Nucleoli fibrillar center (subcellular location)
Homo sapiens, Human Protein Atlas

Genes (325):
AC004556.3, ACACA, AFF4, AGER, AKNA, AKR1C2, AKR1C3, AKR1C4, ALDOC, ALG1, ALG1L2, ALX3, ANKEF1, ANKRD1, ANKRD40, ANKS6, APEX2, ARHGAP32, ASB2, ATF6, ATOSB, ATP5MJ, B3GNT9, BAMBI, BCAM,
BCAR1, BCL11B, BCL2L1, BCL9L, BEND4, BEND7, BIRC2, BNC2, BORA, BTBD10, C2orf81, CACNG6, CAMK4, CARF, CASP6, CASP7, CC2D1A, CCDC127, CCDC34, CCR2, CD48, CDCA7L, CDK7, CEMIP, CFAP36,
CFAP73, CFAP97, CHCHD1, CHD1, CLHC1, CLUH, CNTNAP5, COA4, COIL, CRIPT, CRPPA, CRX, CSNK2B, CTSV, CTTNBP2NL, DAB2, DCAF1, DCAF10, DCLRE1A, DDX46, DEAF1, DEPDC1, DKC1, DMXL1, DNAAF9,
DQX1, DSN1, DUSP11, ECM2, EEF1B2, EEF1D, EFHD1, EIF4E3, EN2, ENSG00000285920, ERICH1, ERICH2, ESRRA, EXOSC8, FADS3, FAM111A, FAM76B, FBL, FBLIM1, FBLL1, FGF14, FHIT, FKBP5, FKBP6, FOXA1,
FOXJ2, FOXK1, FOXL2NB, FOXQ1, GAB1, GAR1, GARIN5A, GASK1B, GFPT1, GGT5, GINM1, GRINA, GTF3C3, HDGFL1, HEATR1, HECW1, HERC4, HEXD, HEYL, HOXB5, IFT54, INO80C, INPP5J, IP6K1, IP6K2,
JAZF1, KBTBD2, KDM4A, KDM5D, KIF7, KIT, KLF6, KLHL35, KMT5B, KXD1, LARP4, LBR, LENG9, LEO1, LIPA, LRP12, LRRC26, LRRC47, LSM7, MALT1, MAP3K14, METTL5, MLLT1, MON2, MRI1,
MRPL23, MSH5, MUS81, MYRIP, N4BP1, NFIB, NFIC, NFKBIE, NHEJ1, NKD1, NKX1-1, NKX1-2, NOLC1, NONO, NOP56, NOP58, NR4A1, NUAK1, NUSAP1, OGDHL, OMD, OPLAH, ORC6, OTP, OTUD5,
PAF1, PAGE1, PAK6, PARP1, PARS2, PCP4, PDZD8, PELO, PEX14, PHAF1, PHF21B, PLRG1, POLR1A, POLR1B, POLR1C, POLR1E, POLR1F, POLR1G, POLR1H, POLR2F, POLR2K, PPARA, PRDM10, PRMT7, PSPC1,
PXMP4, QTGAL, RAE1, RBFOX1, RBM46, RBMS2, RCAN3, RERG, RGS19, RGS22, RIMKLA, RNF212B, RNMT, RPAIN, RPL21, RPL23A, RREB1, RSAD2, RSRC2, SAMD14, SAP30L, SEC24A, SESN1, SGMS1, SIGIRR,
SIMC1, SIRT1, SMAD7, SMARCA4, SMARCA5, SMARCB1, SMUG1, SOWAHB, SP140, SPANXN2, SPANXN3, SPATA2, SPATA31F1, SPECC1, SPNS1, ST6GAL2, STAG2, STOX1, SUCO, SUPT16H, SUPT20H, SYNGAP1, SYT8, SYTL3, TAF1C,
TAF4B, TAX1BP3, TBC1D9B, TBCK, TBX20, TCOF1, TERF1, TEX9, TFCP2L1, THYN1, TIAM2, TIMM13, TMEM120B, TMEM131L, TMEM143, TMEM212, TMEM31, TMEM50B, TMEM62, TMEM79, TMOD2, TOP1, TOX, TRAF4, TRERF1,
TRIM41, TRIM61, TSPAN6, TTC8, TTF1, UBD, UBE2N, UBE2NL, UBTF, URB1, USO1, USP35, USP44, USP51, UTP4, VENTX, VGLL4, WDR33, WDR76, WNT5A, YY1, YY1AP1, ZBED5, ZBTB37, ZC3H12B,
ZFHX2, ZFHX4, ZKSCAN2, ZNF112, ZNF117, ZNF142, ZNF154, ZNF174, ZNF280C, ZNF33A, ZNF33B, ZNF385B, ZNF415, ZNF419, ZNF575, ZNF586, ZNF660, ZNF689, ZNF728, ZNF75A, ZNF773, ZNF880, ZNRF2, ZSCAN25, ZSWIM3
